Structure: pm2VL
Species: Caenorhabditis elegans
Database: Alliance of Genome Resources curated wild-type expression
Description: Pharyngeal muscle cell (nucleus)
Identifier: WBbt:0004328
Parent terms: is a pm2 precursor

Genes expressed here (1):
- ceh-2 (Homeobox protein ceh-2): (Nematoda Life Stage, in situ reporter) PMID:12810585; (Nematoda Life Stage, immunohistochemistry) PMID:12810585
